Temporal cortical atrophy
Homo sapiens, DisGeNET, all sources

UMLS: C4024936
Class: Disease or Syndrome

Score 0.1 to 0.3 (13):
- CYB5A (cytochrome b5 type A)
- CYB5R3 (cytochrome b5 reductase 3)
- GRN (granulin precursor)
- MAPT (microtubule associated protein tau)
- PDE6D (phosphodiesterase 6D)
- PSEN1 (presenilin 1)
- VCP (valosin containing protein)
- COG1 (component of oligomeric golgi complex 1)
- CHMP2B (charged multivesicular body protein 2B)
- TREM2 (triggering receptor expressed on myeloid cells 2)
- TMEM106B (transmembrane protein 106B)
- PCDH19 (protocadherin 19)
- C9orf72 (C9orf72-SMCR8 complex subunit)
